Gene list: pilomatrixoma
Species: Homo sapiens
Database: Harmonizome dataset DISEASES Text-mining Gene-Disease Association Evidence Scores
Description: OMIM mapping confirmed by DO. [SN]. (Human Disease Ontology, DOID_5374)
Set type: disease
Association: gene-disease associations from automated text-mining of biomedical literature
Measurement: association by text-mining

Genes (45):
CLEC2A, HOXC13, LEF1, CTNNB1, S100A3, TCHH, KRT14, PHLDA1, KRT5, FLG, CSE1L, CASP14, GRIK4, KRT8, BMP2, KRT7, S100A2, DCD, IVL, KRT15, OR10A4, S100A6, MLANA, KRT19, HNF4A,
AXIN1, HAVCR1, APC, CD68, KRT20, WDFY2, PTHLH, SPP1, SOX9, BMP4, PTGER4, ENO2, H2AX, GNAS, CALB2, SMUG1, GSK3B, CDH1, PDPN, TXN
